Organism: Homo sapiens
Source: Enrichr library DisGeNET
Set type: genes associated with a disease
Resource: https://www.disgenet.org

Genes (39):
- ADRB2 (adrenoceptor beta 2)
- ALOX15 (arachidonate 15-lipoxygenase)
- CBLIF (cobalamin binding intrinsic factor)
- CCL24 (C-C motif chemokine ligand 24)
- CCR3 (C-C motif chemokine receptor 3)
- CNKSR3 (CNKSR family member 3)
- COX5A (cytochrome c oxidase subunit 5A)
- COX8A (cytochrome c oxidase subunit 8A)
- CPOX (coproporphyrinogen oxidase)
- DPP10 (dipeptidyl peptidase like 10)
- FEV (FEV transcription factor, ETS family member)
- HLA-DPB1 (major histocompatibility complex, class II, DP beta 1)
- HPGDS (hematopoietic prostaglandin D synthase)
- IL10 (interleukin 10)
- IL13 (interleukin 13)
- IL17A (interleukin 17A)
- IL1A (interleukin 1 alpha)
- IL1B (interleukin 1 beta)
- IL33 (interleukin 33)
- IL5 (interleukin 5)
- IL5RA (interleukin 5 receptor subunit alpha)
- IMPACT (impact RWD domain protein)
- MT-CO1 (mitochondrially encoded cytochrome c oxidase I)
- MT-CO2 (mitochondrially encoded cytochrome c oxidase II)
- OBSCN (obscurin, cytoskeletal calmodulin and titin-interacting RhoGEF)
- PTGDR2 (prostaglandin D2 receptor 2)
- PTGDS (prostaglandin D2 synthase)
- PTGER2 (prostaglandin E receptor 2)
- PTGES (prostaglandin E synthase)
- PTGS1 (prostaglandin-endoperoxide synthase 1)
- PTGS2 (prostaglandin-endoperoxide synthase 2)
- RAB1A (RAB1A, member RAS oncogene family)
- RGS7BP (regulator of G protein signaling 7 binding protein)
- RNASE3 (ribonuclease A family member 3)
- SPAG11A (sperm associated antigen 11A)
- SPAG11B (sperm associated antigen 11B)
- SPTBN2 (spectrin beta, non-erythrocytic 2)
- TAPBP (TAP binding protein)
- TNF (tumor necrosis factor)

Set: Aspirin exacerbated respiratory disease
